GO term: negative regulation of transcription elongation by RNA polymerase II
Species: Danio rerio
Database: Gene Ontology annotations
Description: Any process that stops, prevents, or reduces the frequency, rate or extent of transcription elongation, the extension of an RNA molecule after transcription initiation and promoter clearance by the addition of ribonucleotides, catalyzed by RNA polymerase II.
Identifier: GO:0034244
Synonyms: negative regulation of RNA elongation from RNA polymerase II promoter; negative regulation of transcription elongation from RNA polymerase II promoter
Parent terms: is a negative regulation of DNA-templated transcription, elongation; is a regulation of transcription elongation by RNA polymerase II
Regulates: negatively regulates transcription elongation by RNA polymerase II
Aspect: biological process
Evidence codes: IMP mutant phenotype; ISS sequence or structural similarity

Genes annotated directly (3):
- rnf168 (ring finger protein 168): involved in, ISS
- rnf8 (ring finger protein 8, E3 ubiquitin protein ligase): involved in, ISS
- supt5h (SPT5 homolog, DSIF elongation factor subunit): acts upstream of or within, IMP PMID:18978947
